SK-N-SH
Homo sapiens, Harmonizome dataset COSMIC Cell Line Gene Mutation Profiles

Set type: cell line
Association: gene-cell line associations by mutation of gene in cell line
Measurement: gene mutation by data aggregation

Genes (253):
A2M, ABCC11, ABCC8, ACE, ADAMTS9, ADARB2, ADCY2, ADGRE5, AFG2B, AGRN, AKNA, ALK, ARSD, ASB5, ATOSA, ATP9A, AXIN1, B3GLCT, BATF3, BCAS3, BPIFB2, BUD13, CAPZB, CCR9, CD3G,
CD5, CD81, CD93, CDHR5, CETP, CHD9, CHMP6, CHRNA2, CHST8, CIBAR1, CLCNKB, CNDP2, CNGA2, COG6, COPG1, COX10, COX6A1P2, CRAMP1, CRAT, CUBN, CUL7, CWH43, CYP4F12, DCLRE1C, DDX11,
DEF8, DENND11, DNAAF10, DNAH10, DNAH12, DNAH2, DNAH8, DNAI1, DOCK1, DOCK11, DOCK6, DSCAML1, DUSP16, DUT, ELK3, ERV3-1, ESPNL, ETV6, FAHD2A, FAM13A, FAM90A20, FFAR2, FFAR3, FHL2, FLII,
FMO3, FRAS1, FREM3, FUBP3, GABRE, GABRR3, GLIS1, GLTPD2, GNS, GOLGA3, GP1BA, GREB1L, H1-4, HADH, HAL, HDX, HEATR1, HELZ2, HGF, HIRA, ICE2, IL33, IPPK, JUND, KAT6A,
KCNH1, KCNK2, KCNT1, KDR, KIAA0319L, KIAA1671, KMT2C, KRT76, KRTAP10-6, KRTAP4-6, LAMB1, LCE4A, LCP2, LLGL1, LRBA, LRRFIP1, LRRK1, MACO1, MAL, MAP1LC3A, MAP7D3, MAPK8IP3, MIA3, MIP, MMGT1,
MMP1, MPL, MSX2, MTERF2, MUC12, MUC16, MUC17, MUC21, MYBL1, MYBPC3, MYH13, MYO5A, NAALADL1, NBPF10, NBPF14, NNMT, NOS1AP, NOTCH1, NPAS2, NSUN5, NUP153, NUP50, OR14A2, OR1K1, OR1L4,
OR2J1, OR2T1, OR52N4, OR6Y1, PADI2, PCDH9, PCDHA12, PCDHB15, PCDHG@, PCDHGA2, PCMTD1, PER3, PGK2, PHKB, PJA2, PKD1L1, PKHD1L1, PLA2G2A, PLA2G4F, PLCG1, PNMA3, POLA1, PPP2R3A, PRDM10, PROKR2,
PSAPL1, PSMA8, PTBP1, PTCHD3, PTPRH, QRFPR, RBKS, RBM10, RECQL5, RGS12, RIC8A, RINT1, RIOX2, RNF103, RNF212, RNF213, RPL29P12, RRBP1, SACS, SAE1, SAXO2, SCAF1, SCN8A, SCTR, SEMA3C,
SEMA4G, SEMG1, SETDB1, SHANK2, SLAMF6, SLAMF9, SLC37A4, SLU7, SMARCA4, SON, SPATA3, SPECC1L, TACC2, TANGO6, TBCD, TCOF1, TDO2, TFE3, TG, THG1L, TNS1, TRAPPC12, TRDN, TSHZ1, TSSK1B,
TXLNG, UBR2, UGT2B7, ULK4, USP25, USP29, UTS2, VCF2, VEGFA, VPS13C, VPS25, VWA8, WDR27, WRN, ZBBX, ZBTB41, ZFP57, ZFP62, ZFPM1, ZNF185, ZNF300, ZNF391, ZNF513, ZNF521, ZNF551,
ZNF559, ZNF662, ZNF98
